BMP2
Homo sapiens, Enrichr library Enrichr Submissions TF-Gene Coocurrence

Set type: genes that most often occur with a transcription factor in gene lists submitted by users
Resource: http://amp.pharm.mssm.edu/Enrichr

Genes (299):
CAV1, CLU, GJA1, EGFR, FLRT3, CAMK2N1, TPM1, TFPI, EMP1, EGR2, CCND1, SPRY2, COL4A1, LOX, KLF5, IGFBP4, GBP2, COL3A1, EPAS1, EGR1, SERPINE2, EFEMP1, MYC, SLC7A11, ACTA2,
BMP4, CEBPD, IER3, ENC1, G0S2, SULF2, MMP2, ALDH1A1, EDNRB, AKAP12, ANKRD1, ID1, PDK4, TXNIP, PLAT, GPX3, DUSP1, SOCS3, RHOB, DDIT4, CXCL2, IRS2, TRIB1, LOXL2, KDR,
NRP2, KRT18, DCN, IL6, KRT19, LRIG1, ITGA5, FHL2, PPARG, CXCL10, ADRB2, TGFBR3, MAFF, THBS2, GADD45B, COL5A1, SNAI2, HOOK2, CDH2, TIMP3, ANXA3, SELENOP, NDRG1, NT5E, PTGS2,
CPE, IGFBP6, CRYAB, ITGA6, PTHLH, IGF1, SFRP1, AQP1, CCL2, ANGPTL4, PLA2G4A, ZFP36, RGS2, C3, NIBAN1, LUM, TINAGL1, MEST, TGFBI, PMAIP1, DUSP6, GATA6, HMOX1, RGS4, ATF3,
DLC1, DPYSL3, CYP1B1, ID4, VIM, TGFBR2, FOSB, PRDM1, CXCL3, ERRFI1, GEM, MMP9, TNFAIP3, PLPP3, TNC, HEY1, HAS2, HES1, MLF2, SERPINB8, FST, GPNMB, KLF6, TM4SF1, TNFAIP2,
ADAMTS1, BAMBI, PLXNA2, ETS2, PTX3, VCAN, COLEC12, MME, FGFR2, PRSS23, FOS, ID3, BHLHE40, CDH11, CD36, RGS16, CXCL1, PDGFRA, NRP1, PMEPA1, IL33, INHBA, CTSS, CITED2, SOCS2,
NR4A3, HSPB1, PGF, UPP1, LEF1, NFKBIA, IGFBP2, PRNP, BTG2, CCND2, MEIS2, WNT5A, TGM2, OSER1, AURKB, MN1, PLAU, CXCR4, COL4A2, JAG1, LAMB3, BTF3P11, SERPINE1, IL1B, LGALS1,
CLDN1, NRG1, PLK2, IGFBP7, RND3, CDH1, TNS1, KITLG, FBN1, CD83, PDGFC, SAT1, ACKR3, MAFB, TAGLN, POSTN, PXDN, TIMP1, SGK1, CD55, LPAR1, KLF4, FOSL2, PTGER4, CA2,
NEDD9, FOSL1, GADD45A, ETS1, VEGFA, TNFAIP6, ICAM1, ABCA1, PTP4A3, THBD, SOX9, GPRC5A, IGFBP5, SOX4, POLR2D, PCDHB16, DKK1, FABP5, FN1, GDF15, SMIM29, FGFR1, PMP22, NCOA3, EGR3,
ANXA1, CD44, CCN2, DUSP5, SPP1, THBS1, SDC4, FLRT2, TFPI2, CXCL8, CPA4, VCAM1, F3, SULF1, ID2, BMP7, NR4A1, ALDH1A3, DDR2, HBEGF, APOE, BIRC3, STC1, CYP26B1, CCN1,
COL5A2, EPHA4, FLT1, PCDH7, BGN, TGFB2, COL1A1, VSIG2, KIT, LPL, SLC40A1, CCL20, JUNB, PHLDA1, SPARC, IRF1, LIPG, EDN1, LAMC2, MAF, IGFBP3, GAS6, STC2, MATN2, BDNF,
NR4A2, IFIT3, PTN, ADM, CDKN1A, SEMA3A, CSTB, EPHA2, DUSP4, KCTD12, LIF, NFKBIZ, MT2A, CXCL12, COL1A2, COL12A1, JUN, ENPP2, PLAUR, GREM1, CADM1, EFNB2, MGLL, SERPINB2
